Gene set: Epileptic encephalopathy Lennox-Gastaut type
Species: Homo sapiens
Database: Enrichr library Rare Diseases GeneRIF ARCHS4 Predictions
Set type: genes associated with a disease
Resource: https://www.ncbi.nlm.nih.gov/gene/about-generif

Genes (200):
CALM3 DLGAP1 PHYHIP TUBB4A SH3GL2 DIRAS2 NCDN FBXL16 RBFOX3 NDRG2 PRKCG PRKAR1B STX1A GABRG2 KCNT1 RAPGEF4 ARNT2 SEPTIN3 SLC6A17 CHD5 SLC12A5 NCS1 SYN1 ASPNAT CAMK2N1
ST8SIA5 CAMK2B PDZD4 SCN1B ATP1A3 CNTNAP1 CLIP3 RIMS3 GRIN1 HAPLN4 RAB6B PHF24 UNC13C FAM131B MAPT GNAO1 SEPTIN5 RPH3A FAM163B MAPK8IP2 CCK LMTK3 GABRD DYNC1I1 FRRS1L
SCAMP5 SULT4A1 SV2B MGAT5B PNMA8A PCDHGC5 RP5-1187M17.10 LGI3 PCSK1N DIRAS1 SYNGR1 BSN YWHAH RUNDC3A SYP KCNS1 PREPL ADGRB2 B4GAT1 CEND1 RTN3 RBFOX1 SYN2 STX1B TMEM59L
SCN3B MAPK8IP1 KCNQ2 CPLX1 KCNH3 FAIM2 LYNX1 KCNA2 RASGRF1 DNM3 ATP2B3 SLC6A7 SYT1 CADM3 CPNE6 PACSIN1 CADM2 GAS7 MAST1 CALM1 SERPINI1 KCNJ4 SPTBN4 NDRG4 KNDC1
DNAJC6 NPTXR TPPP NMNAT2 SNPH TMOD2 SLC8A2 MAP1A ATP2B2 SCN2B CASKIN1 CHRM1 RTN1 OLFM1 KCNC2 SNAP25 TMEM130 PPFIA4 ENO2 BRSK1 DOCK3 GABRA1 MTURN APLP1 VAMP2
CHN1 SLC1A2 ACSL6 PNMA2 GRIN2A GABBR2 HPCAL4 LY6H UNC5A GDI1 RAB3A SNAP91 SLC17A7 TMEM151A GALNT17 TSPAN7 NAPB CA11 JPH3 HPCA PTPN5 SLC22A17 MAPRE3 PRRT2 CLSTN3
DLG4 TMEM151B KCNJ9 NGEF SYNPR VSNL1 AK5 ADAM11 KIF3C IDS CDK5R2 PRRT1 HCN2 SEPTIN4 CREG2 KIF1A ATP6V0A1 EPB41L1 JPH4 SYT11 PNMA8B PEX5L KIAA0513 PSD SNCB
CABP1 CALY AGAP2 APBB1 APBA1 IQSEC3 SEZ6L2 SV2A ZNF365 SLC6A1 CAMK2A KCNA1 PIANP GABBR1 STXBP1 NRXN2 UNC13A KCNC1 KIF5A SCN2A CPLX2 SRCIN1 PPP2R2C B3GAT1 NRGN
